# PMC12227274-CUP-52-523-s001.pdf-2-BCL11B_BCL11B

Organism: Homo sapiens
Source: Harmonizome dataset Rummagene Transcription Factor Associations 2026
Set type: transcription factor
Association: gene-transcription factor associations from automated text-mining of biomedical literature
Measurement: association by text-mining

Genes (29):
- BCOR (BCL6 corepressor)
- BCR (BCR activator of RhoGEF and GTPase)
- BDNF (brain derived neurotrophic factor)
- BEND2 (BEN domain containing 2)
- BICC1 (BicC family RNA binding protein 1)
- BIRC3 (baculoviral IAP repeat containing 3)
- BIRC6 (baculoviral IAP repeat containing 6)
- BRAF (B-Raf proto-oncogene, serine/threonine kinase)
- BRAP (BRCA1 associated protein)
- BRCA1 (BRCA1 DNA repair associated)
- BRCA2 (BRCA2 DNA repair associated)
- BRD1 (bromodomain containing 1)
- BRD3 (bromodomain containing 3)
- BRD4 (bromodomain containing 4)
- BRWD3 (bromodomain and WD repeat domain containing 3)
- BTBD1 (BTB domain containing 1)
- BTBD18 (BTB domain containing 18)
- BTG1 (BTG anti-proliferation factor 1)
- C2CD2L (C2CD2 like)
- CAMTA1 (calmodulin binding transcription activator 1)
- CAPRIN1 (cell cycle associated protein 1)
- CAPZA2 (capping actin protein of muscle Z-line subunit alpha 2)
- CARS1 (cysteinyl-tRNA synthetase 1)
- CASP7 (caspase 7)
- CBFA2T3 (CBFA2/RUNX1 partner transcriptional co-repressor 3)
- CBFB (core-binding factor subunit beta)
- CBL (Cbl proto-oncogene)
- CCAR2 (cell cycle and apoptosis regulator 2)
- CFAP68 (cilia and flagella associated protein 68)

Study: PMC12227274
